Organism: Caenorhabditis elegans
Source: WormEnrichr library GO Biological Process GeneRIF
Set type: genes linked to the term through PubMed papers that mention both

Genes (18):
bub-3, dpy-26, dpy-27, dpy-28, fcd-2, fncm-1, fzy-1, helq-1, jmjd-5, lem-3, rad-51, rfs-1, rtel-1, san-1, set-2, smcl-1, spr-5, wrn-1

Gene list: nucleotide-excision repair (GO:0006289)
